# essential hypertension

Organism: Xenopus tropicalis
Source: Alliance of Genome Resources disease annotations
Evidence codes: IEA electronic annotation

A hypertension with no known cause. It is the most common type of hypertension.

Associated genes (42):
- agtr1 (angiotensin II receptor type 1): implicated via orthology, IEA based on AGTR1 (Hsa)
- cat.2 (catalase, gene 2): implicated via orthology, IEA based on CAT (Hsa)
- gata5 (GATA binding protein 5): implicated via orthology, IEA based on Gata5 (Mmu)
- cat.3 (catalase, gene 3): implicated via orthology, IEA based on CAT (Hsa)
- hsd11b1 (hydroxysteroid (11-beta) dehydrogenase 1): implicated via orthology, IEA based on HSD11B1 (Hsa)
- cdk7 (cyclin-dependent kinase 7): implicated via orthology, IEA based on KIN28 (Sce)
- add1 (adducin 1): implicated via orthology, IEA based on ADD1 (Hsa)
- rgs5 (regulator of G-protein signaling 5): implicated via orthology, IEA based on RGS5 (Hsa)
- eln1 (tropoelastin 1): implicated via orthology, IEA based on Eln (Mmu)
- timd4 (T cell immunoglobulin and mucin domain containing 4): marker via orthology, IEA based on HAVCR1 (Hsa)
- npr2 (natriuretic peptide receptor 2): implicated via orthology, IEA based on NPR2 (Hsa)
- nos2 (nitric oxide synthase 2): implicated via orthology, IEA based on NOS2 (Hsa)
- slc12a3 (solute carrier family 12 member 3): implicated via orthology, IEA based on SLC12A3 (Hsa)
- atp2a2 (ATPase, Ca++ transporting, cardiac muscle, slow twitch 2): implicated via orthology, IEA based on ATP2A2 (Hsa)
- cat (catalase, gene 1): implicated via orthology, IEA based on CAT (Hsa)
- LOC100495918 (C-type natriuretic peptide 1): marker via orthology, IEA based on NPPB (Hsa)
- rbp4 (retinol binding protein 4): marker via orthology, IEA based on RBP4 (Hsa)
- fgfr2 (fibroblast growth factor receptor 2): marker via orthology, IEA based on Fgfr2 (Rno)
- LOC100488536 (hepatitis A virus cellular receptor 1 homolog): marker via orthology, IEA based on HAVCR1 (Hsa)
- LOC116411652 (retinoic acid receptor responder protein 2-like): marker via orthology, IEA based on RARRES2 (Hsa)
- LOC101732468 (hepatitis A virus cellular receptor 1 homolog): marker via orthology, IEA based on HAVCR1 (Hsa)
- LOC100487846 (cytochrome P450 3A8): implicated via orthology, IEA based on CYP3A5 (Hsa)
- acsm3 (acyl-CoA synthetase medium chain family member 3): implicated via orthology, IEA based on ACSM3 (Hsa)
- atp1b1 (ATPase Na+/K+ transporting subunit beta 1): implicated via orthology, IEA based on ATP1B1 (Hsa)
- ren (renin): implicated via orthology, IEA based on REN (Hsa)
- LOC100487054 (cytochrome P450 3A29): implicated via orthology, IEA based on CYP3A5 (Hsa)
- sbf1 (SET binding factor 1): implicated via orthology, IEA based on Sbf1 (Rno)
- ptgis (prostaglandin I2 (prostacyclin) synthase): implicated via orthology, IEA based on PTGIS (Hsa)
- cyp3a4 (cytochrome P450 family 3 subfamily A member 4, gene 1): implicated via orthology, IEA based on CYP3A5 (Hsa)
- nos3 (nitric oxide synthase 3): implicated via orthology, IEA based on NOS3 (Hsa), Nos3 (Mmu)
- phactr1 (phosphatase and actin regulator 1): implicated via orthology, IEA based on PHACTR1 (Hsa)
- ptpn1 (protein tyrosine phosphatase non-receptor type 1): implicated via orthology, IEA based on PTPN1 (Hsa)
- LOC116411653 (retinoic acid receptor responder protein 2-like): marker via orthology, IEA based on RARRES2 (Hsa)
- cyp3a5 (cytochrome P450 family 3 subfamily A member 5): implicated via orthology, IEA based on CYP3A5 (Hsa)
- ptgds (prostaglandin D2 synthase): marker via orthology, IEA based on LCN2 (Hsa)
- atp5pf (ATP synthase peripheral stalk subunit F6): marker via orthology, IEA based on ATP5PF (Hsa)
- fto (FTO alpha-ketoglutarate dependent dioxygenase): implicated via orthology, IEA based on FTO (Hsa)
- cyp3a4.2 (cytochrome P450 family 3 subfamily A member 4, gene 2): implicated via orthology, IEA based on CYP3A5 (Hsa)
- grk4 (G protein-coupled receptor kinase 4): implicated via orthology, IEA based on GRK4 (Hsa)
- gnb3 (guanine nucleotide binding protein (G protein), beta polypeptide 3): implicated via orthology, IEA based on GNB3 (Hsa)
- ece1 (endothelin converting enzyme 1): implicated via orthology, IEA based on ECE1 (Hsa)
- rnls (renalase, FAD-dependent amine oxidase): implicated via orthology, IEA based on RNLS (Hsa)

Identifier: DOID:10825
Synonyms: EHT; idiopathic hypertension; primary hypertension
Parent terms: is a hypertension
